Organism: Homo sapiens
Source: ChEA3, ARCHS4 co-expression library
Content: the 300 genes whose expression follows the factor's most closely across public RNA-seq samples

Co-expressed genes (300):
SP3, LCAT, NTF6G, ABRAXAS1, TOPORS, SMG1, UHMK1, HERC1, ZFTRAF1, NUFIP2, CDC50CP, ATP11B, CHD1, PPP1CC, ACBD3, CCDC186, ELK4, PPP1R15B, ZNF800, MED13, MBNL1, KMT2C, PDS5A, NIPBL, STK26,
ZFC3H1, CREBRF, BIRC6, UPK3BL1, ERBIN, USP24, TRPM7, KRT8P31, SETX, NUP153, RLF, UBR5, ZC3H11A, USP34, NDUFA11, MED13L, LNPEP, USP38, OR51B8P, DYRK1A, ROMO1, CCNT1, AHCTF1, BCLAF1, MIS18BP1,
RASA1, COX8A, TRIP12, DDX3X, OGT, COX6B1, AFF1, COXFA4, CENPL, RNF169, SLK, FLT1P1, NUP58, JMJD1C, SMG1P1, RANBP2, WDR26, ATM, RTL8C, OTUD4, BRF1, USP15, SMCHD1, ATP5MF, TPT1,
MDK, CHRNB3, ADD3, ZNF451, DDHD1, DIS3, PTBP3, ZBTB21, DENND4A, KDM7A, RBM15, UBR1, MGA, CELF2, ANAPC11, NDUFA13, VPS13B, HIPK1, EXOC8, PCNX1, U2SURP, VCPIP1, FRYL, TPP2, TBC1D15,
ELF1, YOD1, ARFGEF2, ROCK1, DOCK11, KANSL1, SMCR8, NDUFS5, PPTC7, WDR6, ZNF267, SCAF8, BMP2K, NIN, HECTD1, RIF1, MAP3K1, BAZ1A, ELOB, CFL1, VWA8, UBL5, IKZF1, PHPT1, UBR4,
NDUFB11, TASOR2, SMARCA2, SETD2, RLIM, DDX21, RAB11B, SERF2, TOPBP1, COX5A, WAPL, ZNF736, FNBP4, PPP4R2, SPG11, CUTA, ZBTB10, TIGD1, UBL3, NR2C2, BLOC1S1, SDE2, TOMM70, BLTP1, ACAP2,
AP2S1, HELZ, CDK13, NSD1, SNRK, LRBA, CEP192, CYLD, BANF1, CNOT1, FBXO11, RBM39, DMXL1, SMG1P3, VPS13A, POLR2L, CDK12, MON2, ASH1L, LEMD3, ZNF358, CYB5R3, SOS2, ANAPC1, RBM26,
XPO1, CRYBG1, MCL1, GNG5, ZBTB24, OSBPL8, TPR, GAPVD1, IQGAP1, UQCR11, ARFGEF1, BOD1L1, ATP5MC2, HNRNPU, XRN1, PLCG2, CYB5R4, CHD2, RAPGEF6, NME4, DENND4C, KDM2A, CUL3, MAP3K2, VPS13C,
ATG2B, PANK3, WDR36, RPSAP16, SLC38A1, ESYT2, RB1CC1, PTPRC, UQCRC1, SF3B1, SFPQ, EIF4B, DOCK2, ST13P12, BRWD1, PAK2, SPTY2D1, DDX6, TRA2B, RPAP2, OR52U1P, SPRTN, BTBD1, CAB39, MIF,
ICE1, EMB, NANOGNBP3, ZFAND1, BDP1, TMEM258, NR3C1, B4GALNT2, JAK2, GPX4, UQCRQ, TLK2, POLR2I, GOLGA4, NUP188, TET2, STRN, ETS1, SOX30, VPS13D, CEP85L, COX6A1, LYST, TIMM13, ATP5MC1,
RPS15, STK4, RIC1, SMG1P2, COA3, ATP5PO, RAD21, NCOA2, PDLIM7, ASB17, PEBP1, SUZ12, WAC, KAT6A, AKAP11, GADD45GIP1, MORC3, FATE1, AKAP13, EPB41, SLMAP, ZNF207, SOCS4, PRDX5, INO80,
CYTIP, PPP4R3A, TP53TG3C, LSM4, NDUFB4, NDUFB8, EDF1, SORBS3, RAB21, KLHL15, MARCKSL1, DIAPH1, SNX13, CNTRL, DICER1, DNAJB14, PCGF5, PUM2, FAM91A1, ARL2, RGPD6, CYP2C60P, CECR7, PIK3CA, SP1

Transcription factor: ZBTB11 (zinc finger and BTB domain containing 11)
